microRNA hsa-miR-191 (MIR191)
Therapeutic Target Database, literature-reported target

Class: Non-coding RNA target

Drugs by highest clinical status
Investigative: Anti-miR-191 modified oligonucleotide
